Gene set: NUP159
Organism: Saccharomyces cerevisiae
Source: YeastEnrichr library PPI Hubs BioGRID 2018
Set type: interaction partners of the named gene

Genes (56):
AFG2, ARX1, ASM4, CCR4, CLB2, CLB3, CRM1, CSE4, DBP5, DHH1, DYN2, GLE1, GLE2, GSP1, HEK2, HRR25, ISW1, KAP123, KAP95, LRS4, MEX67, MLP1, MLP2, MTR10, MTR2,
NAB2, NDC1, NMD3, NMD5, NSP1, NUP1, NUP100, NUP116, NUP133, NUP157, NUP159, NUP42, NUP53, NUP82, NUP84, NUP98, POM34, PSE1, PUF3, RNA1, SAC3, SEH1, SSA1, SSA2, SSB1,
SSB2, SXM1, TEF2, YCK1, YEF3, YRA1
